# Microtubule end

Organism: Homo sapiens
Source: Enrichr library Jensen COMPARTMENTS
Set type: proteins located in a subcellular compartment
Resource: http://compartments.jensenlab.org/

Genes (20):
ACTR1A, ACTR1B, ASPM, CDK5RAP2, CLASP1, CLASP2, CLIP1, CLIP2, DCTN1, DST, KIF18B, KIF2C, KNSTRN, MAPRE1, MAPRE2, MAPRE3, NCKAP5L, NIN, SPAG5, SVIL
